Organism: Gallus gallus
Source: Gene Ontology annotations
Aspect: biological process
Evidence codes: IBA biological aspect of ancestor; IEA electronic annotation; ISS sequence or structural similarity

Genes annotated directly (5):
- ERAL1 (Era like 12S mitochondrial rRNA chaperone 1): involved in, IBA; IEA; ISS
- RRP7A (ribosomal RNA processing 7 homolog A): involved in, IBA
- RPSA2 (ribosomal protein SA): involved in, IBA; IEA
- RPS28 (ribosomal protein S28): involved in, IBA
- PWP2: involved in, IBA

Further genes annotated to more specific terms (7):
- MCAT (malonyl-CoA-acyl carrier protein transacylase)
- METTL15 (methyltransferase 15, mitochondrial 12S rRNA N4-cytidine)
- NOA1 (nitric oxide associated 1)
- PRKDC (protein kinase, DNA-activated, catalytic polypeptide)
- RBFA (ribosome binding factor A (putative))
- TFB1M (transcription factor B1, mitochondrial)
- XRCC5 (X-ray repair cross complementing 5)

GO term: ribosomal small subunit assembly
The aggregation, arrangement and bonding together of constituent RNAs and proteins to form the small ribosomal subunit.
Identifier: GO:0000028
Parent terms: is a protein-RNA complex assembly; part of ribosome assembly; part of ribosomal small subunit biogenesis
Child terms with annotated genes: cytosolic small ribosomal subunit assembly (2); mitochondrial small ribosomal subunit assembly (6)
